Organism: Caenorhabditis elegans
Source: Alliance of Genome Resources disease annotations
Evidence codes: IEA electronic annotation

Associated genes (1):
- abt-2 (ABC transporter domain-containing protein): implicated via orthology, IEA based on ABCA4 (Hsa), Abca4 (Mmu)

Disease: retinitis pigmentosa 19
A retinitis pigmentosa that has material basis in mutation in the ABCA4 gene on chromosome 1p22.
Identifier: DOID:0110354
Synonyms: RP19
Parent terms: is a autosomal recessive disease; is a retinitis pigmentosa
